# cytidine transport

Organism: Homo sapiens
Source: Gene Ontology annotations
Aspect: biological process
Evidence codes: IBA biological aspect of ancestor; IDA direct assay; TAS traceable author statement

The directed movement of cytidine, cytosine riboside, into, out of or within a cell, or between cells, by means of some agent such as a transporter or pore.

Genes annotated directly (4):
- SLC29A3 (solute carrier family 29 member 3): involved in, IDA PMID:19164483
- SLC28A1 (solute carrier family 28 member 1): involved in, IDA PMID:21998139; TAS (has target start location external side of plasma membrane; has target end location cytoplasmic side of plasma membrane) PMID:22813716; IBA
- SLC29A1 (solute carrier family 29 member 1 (Augustine blood group)): involved in, IDA PMID:10722669
- SLC29A2 (solute carrier family 29 member 2): involved in, IDA PMID:10722669; IDA PMID:12590919; IDA PMID:21795683

Identifier: GO:0015861
Parent terms: is a pyrimidine nucleoside transport
